Organism: Homo sapiens
Source: Gene Ontology annotations
Aspect: molecular function
Evidence codes: EXP inferred from experiment; IBA biological aspect of ancestor; IDA direct assay; IEA electronic annotation

Genes annotated directly (1):
- SRD5A3 (steroid 5 alpha-reductase 3): enables, EXP PMID:38821050; IDA PMID:38821050; IEA; IBA

GO term: polyprenal reductase activity
Catalysis of the reaction: ditrans,polycis-polyprenal+ H+ + NADPH = ditrans,polycis-dolichal+ NADP.
Identifier: GO:0160198
Parent terms: is a oxidoreductase activity, acting on the CH-CH group of donors, NAD or NADP as acceptor
